Organism: Homo sapiens
Source: miEAA, NPInter mature

microRNAs (4):
- hsa-miR-130a-3p
- hsa-miR-23a-3p
- hsa-miR-23b-3p
- hsa-miR-23c

microRNA set: AC007276.5
